GO term: ganglioside GM3 binding
Species: Homo sapiens
Database: Gene Ontology annotations
Description: Binding to ganglioside GM3.
Identifier: GO:1905575
Parent terms: is a monocarboxylic acid binding; is a ganglioside binding
Aspect: molecular function
Evidence codes: IDA direct assay

Genes annotated directly (1):
- PSAP (prosaposin): enables, IDA PMID:1454804
